Organism: Mus musculus
Source: miEAA, GO Annotations indirect mature

microRNAs (1):
- mmu-miR-19b-3p

microRNA set: UDP-xylose transmembrane transport (GO:0015790)
